Gene set: regulation of cyclin-dependent protein kinase activity (GO:1904029)
Species: Danio rerio
Database: FishEnrichr library GO Biological Process 2018
Set type: genes annotated to a Gene Ontology biological process

Genes (25):
- bccip (BRCA2 and CDKN1A interacting protein)
- blm (BLM RecQ like helicase)
- ccna1 (cyclin A1)
- ccna2 (cyclin A2)
- ccnb1 (cyclin B1)
- ccnb2 (cyclin B2)
- ccnb3 (cyclin B3)
- ccnd1 (cyclin D1)
- ccnd2a (cyclin D2, a)
- ccnd2b (cyclin D2, b)
- ccnd3 (cyclin D3)
- ccne1 (cyclin E1)
- ccne2 (cyclin E2)
- ccnf (cyclin F)
- ccng1 (cyclin G1)
- ccng2 (cyclin G2)
- ccni (cyclin I)
- ccni2 (cyclin I family, member 2)
- ccnj (cyclin J)
- ccnjl (cyclin J like)
- ccno (cyclin O)
- cdk5rap3 (CDK5 regulatory subunit associated protein 3)
- mnat1 (MNAT1 component of CDK activating kinase)
- si:ch211-132b12
- si:ch211-152f23
